maple syrup urine disease type IA
Xenopus laevis, Alliance of Genome Resources disease annotations

A maple syrup urine disease characterized by mental and physical retardation, feeding problems, and a maple syrup odor to the urine that has material basis in homozygous or compound heterozygous mutation in the BCKDHA gene, which encodes the E1-alpha subunit of the branched-chain alpha-keto acid dehydrogenase complex (BCKDC), on chromosome 19q13.

Identifier: DOID:0061203
Synonyms: BCKDHA-RELATED DISORDER; Maple Syrup Urine Disease, Intermediate, Type IA; Maple Syrup Urine Disease, Type 1A; MSUD1A
Parent terms: is a autosomal recessive disease; is a maple syrup urine disease
Evidence codes: IEA electronic annotation

Associated genes (2):
- bckdha.S (branched chain keto acid dehydrogenase E1, alpha polypeptide S homeolog): implicated via orthology, IEA based on BCKDHA (Hsa)
- bckdha.L (branched chain keto acid dehydrogenase E1, alpha polypeptide L homeolog): implicated via orthology, IEA based on BCKDHA (Hsa)
